blood protein disease
Homo sapiens, Harmonizome dataset GWASdb SNP-Disease Associations

Link: http://jjwanglab.org/gwasdb/gwasdb2/gwasdb2/go_trait/DOID:620
Set type: disease
Association: gene-disease associations by manual GWAS curation
Measurement: genetic association by data aggregation from genome-wide association and other genetic association studies

Genes (61):
- CDK14 (cyclin dependent kinase 14)
- HAVCR1 (hepatitis A virus cellular receptor 1)
- FGF14 (fibroblast growth factor 14)
- MAN1C1 (mannosidase alpha class 1C member 1)
- SNX31 (sorting nexin 31)
- CACNA1C (calcium voltage-gated channel subunit alpha1 C)
- SRPX (sushi repeat containing protein X-linked)
- LAMB4 (laminin subunit beta 4)
- B4GALT1 (beta-1,4-galactosyltransferase 1)
- PNPLA6 (patatin like domain 6, lysophospholipase)
- TRPM3 (transient receptor potential cation channel subfamily M member 3)
- ITGA11 (integrin subunit alpha 11)
- CRACR2A (calcium release activated channel regulator 2A)
- MICAL2 (microtubule associated monooxygenase, calponin and LIM domain containing 2)
- CTNND2 (catenin delta 2)
- SHC4 (SHC adaptor protein 4)
- ANGPT2 (angiopoietin 2)
- ABCG1 (ATP binding cassette subfamily G member 1)
- GLIS3 (GLIS family zinc finger 3)
- AGBL1 (AGBL carboxypeptidase 1)
- PRPH2 (peripherin 2)
- DMD (dystrophin)
- CSMD2 (CUB and Sushi multiple domains 2)
- RBFOX1 (RNA binding fox-1 homolog 1)
- AKIRIN2 (akirin 2)
- SRBD1 (S1 RNA binding domain 1)
- CDH23 (cadherin related 23)
- HK2 (hexokinase 2)
- MACROD2 (mono-ADP ribosylhydrolase 2)
- ZNF664-FAM101A
- LETMD1 (LETM1 domain containing 1)
- RBM42 (RNA binding motif protein 42)
- PPFIA2 (PPFI scaffold protein A2)
- MMP27 (matrix metallopeptidase 27)
- ST6GAL1 (ST6 beta-galactoside alpha-2,6-sialyltransferase 1)
- ZFHX3 (zinc finger homeobox 3)
- KLHL38 (kelch like family member 38)
- SLC13A3 (solute carrier family 13 member 3)
- GRM7 (glutamate metabotropic receptor 7)
- LRP4 (LDL receptor related protein 4)
- PTPRZ1 (protein tyrosine phosphatase receptor type Z1)
- CNTN4 (contactin 4)
- CARMIL1 (capping protein regulator and myosin 1 linker 1)
- HMGCLL1 (3-hydroxy-3-methylglutaryl-CoA lyase like 1)
- TTC39B (tetratricopeptide repeat domain 39B)
- MYT1L (myelin transcription factor 1 like)
- SLIT2 (slit guidance ligand 2)
- CHL1 (cell adhesion molecule L1 like)
- PRDM11 (PR/SET domain 11)
- DEPTOR (DEP domain containing MTOR interacting protein)
- INPP4B (inositol polyphosphate-4-phosphatase type II B)
- ZBTB20 (zinc finger and BTB domain containing 20)
- SPRED2 (sprouty related EVH1 domain containing 2)
- ADARB2 (adenosine deaminase RNA specific B2 (inactive))
- GRIK4 (glutamate ionotropic receptor kainate type subunit 4)
- DNAH14 (dynein axonemal heavy chain 14)
- TIAM1 (TIAM Rac1 associated GEF 1)
- ATP8A1 (ATPase phospholipid transporting 8A1)
- PLG (plasminogen)
- WWOX (WW domain containing oxidoreductase)
- UBQLNL (ubiquilin like)
